# abnormal cerebellar purkinje cell layer

Organism: Mus musculus (genes given as human orthologs)
Source: Harmonizome dataset MPO Gene-Phenotype Associations
Set type: phenotype
Association: gene-phenotype associations from phenotyping studies of knockout mice
Measurement: association by various assays depending on phenotype

any structural anomaly of the cell layer that lies just underneath the molecular layer of the cerebellar cortex; it contains the neuronal cell bodies of the Purkinje cells that are arranged side by side in a single layer, and candelabrum interneurons are vertically oriented between the Purkinje cells (Mammalian Phenotype Ontology, MP_0000875)

Genes (147):
- AARS1 (alanyl-tRNA synthetase 1)
- ABCD2 (ATP binding cassette subfamily D member 2)
- ACP2 (acid phosphatase 2, lysosomal)
- ADAMTS4 (ADAM metallopeptidase with thrombospondin type 1 motif 4)
- AFF1 (ALF transcription elongation factor 1)
- AGA (aspartylglucosaminidase)
- AGTPBP1 (ATP/GTP binding carboxypeptidase 1)
- AIFM1 (apoptosis inducing factor mitochondria associated 1)
- AKAP12 (A-kinase anchoring protein 12)
- ALS2 (alsin Rho guanine nucleotide exchange factor ALS2)
- ANK1 (ankyrin 1)
- ANK3 (ankyrin 3)
- AP4B1 (adaptor related protein complex 4 subunit beta 1)
- APC2 (APC regulator of Wnt signaling pathway 2)
- ARCN1 (archain 1 coat protein complex I subunit delta)
- ARSA (arylsulfatase A)
- ARSG (arylsulfatase G)
- ASS1 (argininosuccinate synthase 1)
- ASTN1 (astrotactin 1)
- ATF2 (activating transcription factor 2)
- ATM (ATM serine/threonine kinase)
- ATOH1 (atonal bHLH transcription factor 1)
- ATP2B2 (ATPase plasma membrane Ca2+ transporting 2)
- ATP7A (ATPase copper transporting alpha)
- ATXN1 (ataxin 1)
- ATXN2 (ataxin 2)
- ATXN7 (ataxin 7)
- B4GALT2 (beta-1,4-galactosyltransferase 2)
- BCL2L2 (BCL2 like 2)
- CACNA1A (calcium voltage-gated channel subunit alpha1 A)
- CACNA2D2 (calcium voltage-gated channel auxiliary subunit alpha2delta 2)
- CADPS2 (calcium dependent secretion activator 2)
- CAMK4 (calcium/calmodulin dependent protein kinase IV)
- CCND2 (cyclin D2)
- CCR10 (C-C motif chemokine receptor 10)
- CDK5R1 (cyclin dependent kinase 5 regulatory subunit 1)
- CEND1 (cell cycle exit and neuronal differentiation 1)
- CERS1 (ceramide synthase 1)
- CHP1 (calcineurin like EF-hand protein 1)
- CIT (citron rho-interacting serine/threonine kinase)
- CLCN7 (Cl-/H+ antiporter 7)
- CLN3 (CLN3 lysosomal/endosomal transmembrane protein, battenin)
- CNTN1 (contactin 1)
- CNTNAP1 (contactin associated protein 1)
- COMMD3-BMI1 (COMMD3-BMI1 readthrough)
- CP (ceruloplasmin)
- CRYBB2 (crystallin beta B2)
- CTNNA2 (catenin alpha 2)
- CXCR4 (C-X-C motif chemokine receptor 4)
- DAB1 (DAB adaptor protein 1)
- DAB2IP (DAB2 interacting protein)
- DNER (delta/notch like EGF repeat containing)
- DNM1 (dynamin 1)
- DPYSL5 (dihydropyrimidinase like 5)
- EBF2 (EBF transcription factor 2)
- EDARADD (EDAR associated via death domain)
- EEF1A2 (eukaryotic translation elongation factor 1 alpha 2)
- EGFR (epidermal growth factor receptor)
- EPM2A (EPM2A glucan phosphatase, laforin)
- ERBB3 (erb-b2 receptor tyrosine kinase 3)
- FA2H (fatty acid 2-hydroxylase)
- FGF17 (fibroblast growth factor 17)
- FMR1 (fragile X messenger ribonucleoprotein 1)
- FOXP2 (forkhead box P2)
- FZD4 (frizzled class receptor 4)
- GAS1 (growth arrest specific 1)
- GJC2 (gap junction protein gamma 2)
- GLB1 (galactosidase beta 1)
- GLI3 (GLI family zinc finger 3)
- GLRB (glycine receptor beta)
- GM2A (ganglioside GM2 activator)
- GNPAT (glyceronephosphate O-acyltransferase)
- GPR37L1 (G protein-coupled receptor 37 like 1)
- GRID2 (glutamate ionotropic receptor delta type subunit 2)
- HERC1 (HECT and RLD domain containing E3 ubiquitin protein ligase family member 1)
- HEXB (hexosaminidase subunit beta)
- HSD17B4 (hydroxysteroid 17-beta dehydrogenase 4)
- IDUA (alpha-L-iduronidase)
- INPP4A (inositol polyphosphate-4-phosphatase type I A)
- IREB2 (iron responsive element binding protein 2)
- KCNJ6 (potassium inwardly rectifying channel subfamily J member 6)
- KIF14 (kinesin family member 14)
- KL (klotho)
- LMNB2 (lamin B2)
- LRP8 (LDL receptor related protein 8)
- LYST (lysosomal trafficking regulator)
- MAP1B (microtubule associated protein 1B)
- MAP2 (microtubule associated protein 2)
- MAPK8IP2 (mitogen-activated protein kinase 8 interacting protein 2)
- MID1 (midline 1)
- MSX2 (msh homeobox 2)
- MTHFR (methylenetetrahydrofolate reductase)
- MYH10 (myosin heavy chain 10)
- MYO5A (myosin VA)
- NAGLU (N-acetyl-alpha-glucosaminidase)
- NCOA1 (nuclear receptor coactivator 1)
- NDUFS4 (NADH:ubiquinone oxidoreductase subunit S4)
- NPC1 (NPC intracellular cholesterol transporter 1)
- NPC2 (NPC intracellular cholesterol transporter 2)
- NR1D1 (nuclear receptor subfamily 1 group D member 1)
- NTRK2 (neurotrophic receptor tyrosine kinase 2)
- PAFAH1B1 (platelet activating factor acetylhydrolase 1b regulatory subunit 1)
- PAX6 (paired box 6)
- PEX2 (peroxisomal biogenesis factor 2)
- PFDN5 (prefoldin subunit 5)
- PHYH (phytanoyl-CoA 2-hydroxylase)
- PI4K2A (phosphatidylinositol 4-kinase type 2 alpha)
- PITPNA (phosphatidylinositol transfer protein alpha)
- PLXNB2 (plexin B2)
- POMK (protein O-mannose kinase)
- PPT1 (palmitoyl-protein thioesterase 1)
- PREX2 (phosphatidylinositol-3,4,5-trisphosphate dependent Rac exchange factor 2)
- PRNP (prion protein (Kanno blood group))
- PSAP (prosaposin)
- PURA (purine rich element binding protein A)
- PVALB (parvalbumin)
- QKI (QKI, KH domain containing RNA binding)
- RB1 (RB transcriptional corepressor 1)
- RELN (reelin)
- RORA (RAR related orphan receptor A)
- RPL27A (ribosomal protein L27a)
- SCN8A (sodium voltage-gated channel alpha subunit 8)
- SCYL1 (SCY1 like pseudokinase 1)
- SGCE (sarcoglycan epsilon)
- SIL1 (SIL1 nucleotide exchange factor)
- SKOR2 (SKI family transcriptional corepressor 2)
- SLC1A3 (solute carrier family 1 member 3)
- SLC9A1 (solute carrier family 9 member A1)
- SMPD1 (sphingomyelin phosphodiesterase 1)
- SPARCL1 (SPARC like 1)
- SPTBN2 (spectrin beta, non-erythrocytic 2)
- STK38L (serine/threonine kinase 38 like)
- STUB1 (STIP1 homology and U-box containing protein 1)
- SUMF1 (sulfatase modifying factor 1)
- THRB (thyroid hormone receptor beta)
- TMEM176B (transmembrane protein 176B)
- TOR1A (torsin family 1 member A)
- TP53 (tumor protein p53)
- TPP1 (tripeptidyl peptidase 1)
- TRIM2 (tripartite motif containing 2)
- TRPC3 (transient receptor potential cation channel subfamily C member 3)
- UBE4B (ubiquitination factor E4B)
- UGT8 (UDP glycosyltransferase 8)
- UNC5C (unc-5 netrin receptor C)
- USP14 (ubiquitin specific peptidase 14)
- VIM (vimentin)
- ZNF423 (zinc finger protein 423)

Link: http://www.informatics.jax.org/searches/Phat.cgi?id=MP:0000875
